# ZNF562 (zinc finger protein 562)

Organism: Homo sapiens
Source: ChEA3 tissue library, cervix
Content: genes co-expressed with the factor in samples of this tissue

Co-expressed genes (300):
INTU AGO3 SCAI SMAD2 CCDC122 ORC4 ZNF37BP RPAP2 NOPCHAP1 FAM228B GK5 ZNF587B OPHN1 SLC25A16 CFAP69 TMEM182 TIGD1 CLN5 FRK SFT2D2 TRAPPC3L RANBP17 ARID2 ATP10B EFHC1
MCM8 MDM4 ZNF471 UNC80 POC1B HELLS ABI2 RGPD8 YAF2 CFLAR ZNF780A CCDC144BP TOR1AIP2 MMS22L CYB5R5 APOL4 SLC16A4 MIPOL1 GADL1 B4GALNT2 ERVW-1 AVL9 S100PBP CCDC169 HERC4
NFX1 LDHAL6CP NHLRC2 PSMD10P1 POLQ ZNF814 FGF13 ZNF655 SULT1B1 ZNF445 IRGQ SFXN2 FAM241A BLOC1S6 REV3L RP11-1070B7.3 METTL8 N4BP2L2 ORC6 PCNX1 GDAP2 NXNL2 MPHOSPH9 VPS13B ZNF714
SHPRH ZSCAN30 ZNF791 USP34 THADA CEP295 ZNF431 SNX5 PCDHA4 PLEKHA1 RP1-315G1.1 TMEM45A PUS7L MYLK3 SMG1 RUFY2 SENP5 C2CD3 CEP43 NF1 RBM28 KPNA5 KDM5A DGKH ASH1L
POLR2J2 CDC42P1 PANK2 NBEAL1 ATM GOSR1 MON2 NANOGP1 DDHD1 FBXL20 RALGAPA1 POU5F2 SCAF11 MTBP TBC1D8B ZNF557 UBE2V2P4 POTEC ZNF451 TMEM192 RP11-420K10.1 ERVFRD-1 VPS26BP1 C12orf76 GEN1
MAPKAPK5 GAPDHP39 PRR14L RC3H1 RP11-124L9.2 RP11-176H8.1 ADAM32 CYB5R4 MTO1 POLR2J3 DDX18P1 CLASP2 HIF1AN RIF1 MEGF11 MAB21L3 ZNF37A SECISBP2 MORC4 POTEI BIRC6 ALMS1 TAS2R18P RP11-345I18.4 MLH3
ZBED6 SLC60A2 AAK1 TUT4 NFE2L3 FARP1 FRMD5 MGA PEX26 ZNF460 PPIP5K2 STAG3L2 MED17 SMG1P4 ARHGAP11B NAA25 RP11-453N18.1 ZNF7 SMG1P1 EFCAB3 SMG1P3 KIAA0825 LCOR TUBB4BP2 DOCK5
ENOSF1 FANCB ANKRD36 CCDC144A VPS13D WASH5P GPATCH2L SHC4 PDE10A FTO ALG11 DDX18P5 ZBTB37 KIAA1328 TYRO3P RP1-224A6.8 KCTD4 LCLAT1 HERC2P9 NRDE2 AC017081.1 AC017081.3 RP11-203I2.2 RP11-619A10.1 DCAF13P2
SNX18P25 ATAD5 AC011330.5 CEP97 WDR27 INO80C RBM15 SREK1 EIF3FP1 AACS ODF2L LRRC37A2 CEP192 KNTC1 LINC02210 ZC3H11D ERCC6L2 SMYD4 PHC3 WHAMMP2 NUDT13 RP11-562A8.1 CPLANE1 SDHCP3 TOGARAM2
AL354822.1 TIMM23B ASTN2 HMGB3P21 LRIG2 OR13K1P KMT2C ANKRD36C ARID1B TAS2R4 RGPD5 RP11-532F6.2 USP37 PCF11 ATR RCC2P4 TPST2P1 WDPCP C22orf39 RP11-632K20.7 MDN1 AKR1B15 RP11-173G21.1 MRE11 SYNE2
AC018463.4 EXOSC6 RP11-820K3.4 SNX18P1Y RP4-728D4.3 RP11-767L7.1 ZYG11A TMC2 TAS2R30 RP11-1264N5.1 ZNF224 NCBP3 UGGT2 TRA2B SPG11 ZNF621 AP002962.1 SZT2 TAF1D ESYT3 RP11-475E11.2 AFG2A RPL7L1P2 TCTN1 RP11-123N4.4
RP11-2H8.4 STAG3L3 TANC2 EIF5P2 RP11-793H13.12 RNF113B CCNT2 ZNF587 AP000769.1 RP11-214J9.1 PDHA1P1 UBN2 FAM227A WDFY2 NABP1 PMS1 STK33 EFCAB6 ANGEL2 RBM39 RP11-646I6.3 GSTM3P2 RP11-39E3.4 CCDC14 CHD2
